Set: BL1682 (BUB1)
Species: Homo sapiens
Database: Harmonizome dataset NURSA Protein Complexes
Set type: protein complex
Association: protein-protein complex associations by identification of protein in complex recovered using IP-MS
Measurement: protein complex by immuno-precipitation followed by mass spectrometry

Genes (252):
RACGAP1 ANLN DSP PHC3 EIF4G1 BUB3 INF2 MATR3 PRPF6 GAPDH NCOR1 CHD8 ACTC1 SF3B1 PDCD11 ALDOA CDC16 RFC2 KHDRBS3 HSP90AA1 TPI1 DDX3Y PARP1 HSPA6 EFTUD2
RCOR1 SEPTIN8 RAD21 ERC1 HNRNPF HNRNPM VIM IRF2BP1 PRC1 KIFC1 ATXN10 SMARCB1 DDX52 TUBGCP3 API5 MAPK8IP3 HSP90AB1 NOP56 EXOSC9 MKI67 SMARCA1 TRABD RPS3 ANAPC7 RFX5
CLASP2 NUMA1 LAS1L HNRNPA2B1 RPL3 NPM1 EIF4A1 RPL7A USO1 PSME3 MTA2 EEF1A2 NPAT RPL18P4 MTCL1 RPLP0 HSPB1 TRIM28 UBAP2L BASP1 ARMC7 ACTL6A KPNB1 SEPTIN2 DDB1
RPL15 TFAP2A INTS1 VTA1 HSPA9 NIBAN2 C1orf174 NUDC DDX39A AMBRA1 ZNF662 EIF4A2 TTN RBM15 WDR37 TOP2A CEP170 HNRNPU HSPA5 RCN1 ZBTB21 IQGAP1 CCT4 CDC42EP4 CHMP5
SLTM HDLBP RFC3 PTBP1 EEF1A1 RPIA RIF1 POLR1G IGFBP3 RBM39 CKAP5 TARDBP TUBA1C CIT KIF21B DDX5 EEF1D CCT3 PDIA3 PACS1 TUBGCP2 XRCC6 RPL6 EIF2S1 MYH9
XPO1 HCFC1 LDHB TP53BP2 HSP90B1 EEF1G PUF60 TRRAP CDC27 RUVBL1 TUBB4B HNRNPR DDX17 DIAPH3 SEPTIN9 ACTB CNOT1 ANAPC2 ANAPC5 UBR5 PCBP1 HSPA2 PCBP2 GTF2I RBMXL1
KIF18B CDC23 RPL7 EIF4A3 SMARCA5 YWHAG PARD3 DNM2 RPL4 DDX3X TRIP13 NOLC1 PFKP YWHAZ FEN1 TOP2B HSPA1L BUB1 COPG1 CDC42BPA EXOSC10 RANGAP1 TUBA3E SMC3 RAD50
HEBP1 CNOT12 LRRC40 GATAD2A ANKRD62 RPL19 ARHGEF2 GAPVD1 KIF23 RPL18 CLASP1 SFPQ DDX21 HSPA8 RFC4 GCN1 WRNIP1 MAD1L1 CCAR2 TKT HSPA1B KHDRBS1 ZNF326 ENO3 ENO1
EXOSC6 PDCD6IP RUVBL2 HDAC1 PBRM1 KIF11 TUBG2 C4B RPL13 PRDX1 LMNA DIMT1 YWHAE NCBP3 TUBB6 GTF2IRD2B MAGED2 INTS4 RPL29 FAT1 HRNR PGK1 SF3B3 TOP1 HSPD1
RBM14 SNRNP200 RPS4Y1 KIF19 XRCC5 RPL8 NAT10 GARS1 TUBB GTF3C1 POLDIP3 NDRG1 HNRNPA1 ANAPC1 RAVER1 XPO4 PNO1 CTNND1 HNRNPK TUBA1B DHX9 TRIM21 SMARCA4 PRDX2 SPAG9
ANXA2 TUBB2A
